plus-end specific microtubule depolymerization
Saccharomyces cerevisiae S288C, Gene Ontology annotations

The removal of tubulin heterodimers from the plus end of a microtubule.

Identifier: GO:0070462
Parent terms: is a microtubule depolymerization
Aspect: biological process
Evidence codes: IDA direct assay; IEA electronic annotation

Genes annotated directly (1):
- KIP3 (tubulin-dependent ATPase KIP3): involved in, IDA PMID:16906145; IDA PMID:16906148; IEA
